# hypocomplementemic urticarial vasculitis

Organism: Homo sapiens
Source: GenCC gene-disease validity submissions

Genes (1):
- DNASE1L3 (deoxyribonuclease 1L3): supportive (autosomal recessive, Orphanet) PMID:23666765

Identifier: MONDO:0018227
